# PMC5337177 F2

Organism: Homo sapiens
Source: Enrichr library PFOCR Pathways 2023
Set type: genes read from a pathway figure of a published paper
Resource: https://pfocr.wikipathways.org/

Genes (9):
ARC, BDNF, FOS, MCU, MTOR, SIRT3, SOD2, TFAM, TSC2

Study: PMC5337177
